WBP1 (Homo sapiens): relations recorded in curated interaction databases

WBP1 interacts with ANKRD13A (BioGRID) [PMID 26186194]; ATP12A (IntAct/BioGRID) [PMID 26186194, 28514442, 33961781]; ATP1A3 (BioGRID) [PMID 33961781]; ATP2B4 (IntAct/BioGRID) [PMID 26186194, 28514442, 33961781]; BTRC (IntAct/BioGRID) [PMID 26186194, 28514442, 33961781]; CACNA1A (IntAct/BioGRID) [PMID 21078624]; CIAO1 (BioGRID) [PMID 26186194, 33961781]; COPA (BioGRID) [PMID 25894502]; EPN2 (IntAct/BioGRID) [PMID 32296183]; EXTL3 (IntAct/BioGRID) [PMID 26186194, 28514442, 33961781]; FAM8A1 (IntAct/BioGRID) [PMID 26186194, 28514442, 33961781]; FBXW11 (IntAct/BioGRID) [PMID 26186194, 28514442, 33961781]; GK (BioGRID) [PMID 26186194]; HECW2 (IntAct/BioGRID) [PMID 26186194, 28514442, 33961781]; HSPA12A (IntAct/BioGRID) [PMID 26186194, 28514442]; ITCH (IntAct/BioGRID) [PMID 26186194, 28514442, 33961781]; KCNIP2 (IntAct/BioGRID) [PMID 26186194, 28514442, 33961781]; LEMD3 (IntAct/BioGRID) [PMID 26186194, 28514442, 33961781]; MAGI1 (BioGRID) [PMID 9169421]; METTL9 (BioGRID) [PMID 26186194]; MMS19 (IntAct/BioGRID) [PMID 26186194, 28514442, 33961781]; NDUFB8 (IntAct/BioGRID) [PMID 26186194, 28514442, 33961781]; NDUFC2 (IntAct/BioGRID) [PMID 26186194, 28514442]; NEDD4 (IntAct/BioGRID/HPRD) [PMID 11042109, 26186194, 28514442, 33961781]; NEDD4L (IntAct/BioGRID) [PMID 26186194, 28514442, 33961781].
WBP1 interacts with POMGNT2 (BioGRID) [PMID 26186194]; SLC30A7 (IntAct/BioGRID) [PMID 26186194, 28514442]; SLC39A10 (BioGRID) [PMID 26186194]; SLC39A11 (IntAct/BioGRID) [PMID 26186194, 28514442, 33961781]; SLC39A6 (BioGRID) [PMID 26186194]; SMCO4 (IntAct/BioGRID) [PMID 32296183]; SPTLC2 (BioGRID) [PMID 26186194]; SYVN1 (IntAct/BioGRID) [PMID 26186194, 28514442, 33961781]; TMUB1 (BioGRID) [PMID 26186194]; WWOX (IntAct/BioGRID) [PMID 15064722, 26186194, 28514442, 33961781]; WWP1 (IntAct/BioGRID/HPRD) [PMID 9169421, 26186194, 28514442, 33961781]; WWP2 (BioGRID/HPRD) [PMID 9169421]; YAP1 (IntAct/BioGRID/HPRD) [PMID 7644498, 11604498, 25283809, 35044719]; ZDHHC13 (IntAct/BioGRID) [PMID 26186194, 28514442, 33961781]; ZDHHC6 (IntAct/BioGRID) [PMID 26186194, 28514442, 33961781]; ZMYND10 (IntAct/BioGRID) [PMID 32296183].